focal nonepidermolytic palmoplantar keratoderma 1
Homo sapiens, Alliance of Genome Resources disease annotations

A focal nonepidermolytic palmoplantar keratoderma that has material basis in heterozygous mutation in the KRT16 gene on chromosome 17q21.2.

Identifier: DOID:0111709
Synonyms: FNEPPK1; PPKFNE
Parent terms: is a autosomal dominant disease; is a focal nonepidermolytic palmoplantar keratoderma
Evidence codes: IAGP association of genotype and phenotype

Associated genes (1):
- KRT16 (keratin 16): implicated, IAGP
